Organism: Homo sapiens
Source: miEAA, GO Annotations indirect mature

microRNAs (127):
hsa-miR-1-3p hsa-miR-1-5p hsa-miR-101-3p hsa-miR-101-5p hsa-miR-106a-5p hsa-miR-106b-5p hsa-miR-107 hsa-miR-1252-3p hsa-miR-125a-3p hsa-miR-125a-5p hsa-miR-126-3p hsa-miR-126-5p hsa-miR-1277-5p hsa-miR-1293 hsa-miR-1303 hsa-miR-133a-3p hsa-miR-134-5p hsa-miR-140-5p hsa-miR-141-5p hsa-miR-145-5p hsa-miR-147a hsa-miR-150-5p hsa-miR-15a-5p hsa-miR-15b-5p hsa-miR-16-1-3p
hsa-miR-16-5p hsa-miR-17-5p hsa-miR-181a-5p hsa-miR-185-5p hsa-miR-186-5p hsa-miR-195-5p hsa-miR-199a-3p hsa-miR-199a-5p hsa-miR-200b-3p hsa-miR-200c-3p hsa-miR-203a-3p hsa-miR-205-3p hsa-miR-205-5p hsa-miR-206 hsa-miR-20a-5p hsa-miR-20b-5p hsa-miR-21-5p hsa-miR-296-5p hsa-miR-297 hsa-miR-299-3p hsa-miR-29a-3p hsa-miR-29b-3p hsa-miR-29c-3p hsa-miR-302d-3p hsa-miR-3126-5p
hsa-miR-3163 hsa-miR-320a-3p hsa-miR-329-3p hsa-miR-330-3p hsa-miR-335-5p hsa-miR-34a-5p hsa-miR-34b-3p hsa-miR-361-5p hsa-miR-362-3p hsa-miR-363-5p hsa-miR-3646 hsa-miR-3662 hsa-miR-369-3p hsa-miR-372-3p hsa-miR-373-3p hsa-miR-374a-5p hsa-miR-374b-3p hsa-miR-374b-5p hsa-miR-378a-3p hsa-miR-383-5p hsa-miR-3924 hsa-miR-3941 hsa-miR-410-3p hsa-miR-423-3p hsa-miR-424-5p
hsa-miR-4263 hsa-miR-429 hsa-miR-4483 hsa-miR-4497 hsa-miR-451b hsa-miR-4524a-5p hsa-miR-4524b-5p hsa-miR-4719 hsa-miR-4735-5p hsa-miR-4789-5p hsa-miR-495-3p hsa-miR-497-5p hsa-miR-503-5p hsa-miR-504-5p hsa-miR-5193 hsa-miR-520g-3p hsa-miR-520h hsa-miR-567 hsa-miR-568 hsa-miR-5682 hsa-miR-5688 hsa-miR-5692a hsa-miR-5692b hsa-miR-5692c hsa-miR-5694
hsa-miR-576-5p hsa-miR-598-5p hsa-miR-603 hsa-miR-646 hsa-miR-660-3p hsa-miR-670-5p hsa-miR-6745 hsa-miR-6748-5p hsa-miR-6756-5p hsa-miR-6759-5p hsa-miR-6766-5p hsa-miR-6769a-5p hsa-miR-6769b-5p hsa-miR-6793-5p hsa-miR-6838-5p hsa-miR-6870-3p hsa-miR-6871-3p hsa-miR-6873-5p hsa-miR-6875-5p hsa-miR-7-1-3p hsa-miR-7-2-3p hsa-miR-718 hsa-miR-8485 hsa-miR-9-5p hsa-miR-93-5p
hsa-miR-942-3p hsa-miR-95-5p

microRNA set: primitive erythrocyte differentiation (GO:0060319)
